# SLBP Dependent Processing of Replication-Dependent Histone Pre-mRNAs

Organism: Homo sapiens
Source: Harmonizome dataset Reactome Pathways
Set type: pathway
Association: protein-pathway associations from curated pathways
Measurement: association by literature curation

Genes (11):
- LSM10 (LSM10, U7 small nuclear RNA associated)
- LSM11 (LSM11, U7 small nuclear RNA associated)
- NCBP1 (nuclear cap binding protein subunit 1)
- NCBP2 (nuclear cap binding protein subunit 2)
- SLBP (stem-loop histone mRNA binding protein)
- SNRPB (small nuclear ribonucleoprotein polypeptides B and B1)
- SNRPD3 (small nuclear ribonucleoprotein D3 polypeptide)
- SNRPE (small nuclear ribonucleoprotein polypeptide E)
- SNRPF (small nuclear ribonucleoprotein polypeptide F)
- SNRPG (small nuclear ribonucleoprotein polypeptide G)
- ZNF473 (zinc finger protein 473)

Link: http://www.reactome.org/PathwayBrowser/#/R-HSA-77588
